Organism: Homo sapiens
Source: ChEA3 tissue library, liver
Content: genes co-expressed with the factor in samples of this tissue

Co-expressed genes (300):
TAS2R4, FAAP24, RP11-346I3.2, GPR82, PRLHR, RPLP1P11, ZNF713, ATP5MGL, BSND, RP11-707O23.5, RP11-157L3.11, ZKSCAN8P2, KRT126P, NLRP9, RP11-68I18.2, GOT2P5, RP11-109L13.1, RP11-618M23.1, RP11-97O12.3, H2AZP5, RP11-310N16.1, AIMP1P1, RP11-440D17.2, RP11-96F8.1, RP11-3B7.7,
LRTOMT, SMPD2, RP5-892G5.2, RP11-1016B18.1, RP11-442P12.2, RPF2P1, RP11-384C12.1, PHB1P5, RP1-267D11.1, AC006539.6, LUZP6, FABP7P1, DHRS4L1, RP1-152L7.8, RPL23AP66, HNRNPCP8, DNAJC8P1, METTL18, SAP18P3, RPL21P4, FTH1P27, CTB-167G5.6, RP11-241K18.2, RPS26P45, MSS51,
RP11-31H5.1, ARX, AC004953.1, AC006335.11, RP11-339B9.1, AC009967.3, RP11-57C19.6, RSPH3, TRIM48, RP11-223J15.2, MRPL57P3, KRT8P41, RP11-386G11.11, RP11-882I15.1, NME7, RP11-810D13.1, C8orf34, SUDS3P1, DHFR2, AC005262.4, RP11-270M14.1, MROH7, LRRD1, RP11-72M10.4, C2CD3,
DDX53, BEX5, AC074019.2, RP11-253I19.4, RP11-459D20.1, CIBAR2, CYP4F36P, CA5BP1, RP11-80N2.2, SLC2A4, IGHVII-30-43, RP4-701O16.5, ISCA1P1, RP11-124D2.7, RP11-1281K21.3, AC007312.3, AC063976.2, MYT1L, RP11-802O23.4, CCNB3P1, AC110926.4, ZNF616, TCHHL1, RP11-89K10.2, RP11-325E5.4,
RP11-98D18.7, HMGB1P31, CCDC85A, RP11-566K19.12, CTC-422A18.1, TMEM210, RP1-290I10.2, TBC1D30, MGC2752, RP11-512F24.1, TLL2, OR5M14P, AL353898.1, RP5-859M6.1, RP3-405J10.2, ZNF821, BCL2L15, BBIP1, UQCRHL, RP11-126O22.10, P2RX5-TAX1BP3, MRPS17P1, ACTBP2, LA16C-3G11.7, PIPSL,
MED18, RP11-927P21.8, RP11-486A14.1, LRRC37A5P, NDUFA3P4, ACTG1P9, UBA52P6, ACTBP11, ODCP, TMEM145, OR2S2, CTC-512J14.7, DRAXIN, ACTG1P19, RP11-229P13.2, ANTKMT, GAPDHP72, AC011933.2, ARHGAP42P5, OR7E158P, RPS6P20, RPL23AP24, UBBP4, INO80C, RPS6P25,
RP11-391L3.5, EIF4A1P4, TMA16P2, RP13-225O21.5, AC012454.4, ZNF556, RP11-681N23.1, RP11-430K21.2, ACTG1P1, GDF9, CIMIP2A, NACA4P, ZNF90P3, GLYCAM1, GPHRA, ACTG1P20, AC006445.7, TECRP1, ACTBP9, RP11-757G14.3, ERN2, ZNF791, RP11-122G18.9, E2F3P2, TMPRSS12,
C1orf167, IGHVII-20-3, CTD-2110K23.1, RPS7P8, ATP5F1EP2, ZNF585B, ZNF3, PRELID1P1, MORN3, SHC1P2, TECR, SLC52A1, FAM234B, RBM22P2, AC073065.3, RP11-142L1.3, HMGB1P39, GAPDHP60, C9orf85, MANSC1, UQCRFS1P1, PLA2G2C, ALG6, PSPN, ZNF382,
MRPL42, OLA1P2, NKAP, POM121L9P, AC069542.1, RP11-288E14.2, RPL24P2, C14orf39, ZIM3, AL354828.2, AP1S3, GAPDHP1, CALML4, EIF2S2P2, RPL21P54, TFF1, GPX2, RP11-184I16.3, GAPDHP38, GPR12, GAPDHP65, ADORA2B, GAPDHP21, ICA1L, RP5-1107A17.2,
VASH2, CTB-102L5.4, CFAP74, EIF4A1P10, ZNF99, SENP3-EIF4A1, IHO1, CTD-2349B8.1, HNRNPA1P5, RP11-407N8.4, AL354828.1, TERB1, CTCFL, TMEM105, BANF1P3, RP13-608F4.5, LIN28AP2, POTEKP, ABITRAM, MAP1LC3C, GAPDHP61, ACTG1P12, AC018738.2, RP11-732A19.1, KCNK6,
ZNF554, RP11-307A17.2, TUBBP1, CYSTM1, RP11-809N15.3, NRTN, USP21, POLR3K, RP11-234B24.6, MTFMT, CTD-2132N18.3, AC073264.10, RP11-570L14.1, CCDC74BP1, KRT8P45, TUBB2BP1, RP11-208P4.1, PHLDA2, SLC35G5, RP13-198D9.4, FUT2, RP11-408P14.1, RP11-2I17.1, KRT8P5, ELOCP33,
LYARP1, RPS15AP16, GAPDHP2, ELOF1, NPM1P6, RP5-828K20.1, NACA3P, COL28A1, TSLIG3C, PSENEN, DNAAF10, AGR2, TSPAN8, AC017035.2, ACTG1P11, ACTG1P2, DISP2, RP11-420H19.3, EIF5AL1, CFAP299, KRT8P9, LDHAP4, UBLCP1, GAPDHP44, RNF222

Transcription factor: CRX (cone-rod homeobox)
